Relations of Homo sapiens IGHD in curated interaction databases, through Pathway Commons

IGHD interacts with CD19 (IntAct) [PMID 24963139]; MS4A1 (IntAct) [PMID 24963139].
IGHD is in a complex with IGKC (IntAct) [PMID 12461567, 14681455, 20176268]; IGLC1 (IntAct) [PMID 12461567, 14681455, 20176268]; IGLC2 (IntAct) [PMID 14681455, 20176268]; IGLC3 (IntAct) [PMID 14681455, 20176268]; IGLC6 (IntAct) [PMID 14681455, 20176268]; IGLC7 (IntAct) [PMID 14681455, 20176268].